Organism: Mus musculus
Source: RegNetwork

Targets (2):
Ctnnb1, Prop1

Regulator: Ctnnbip1 (catenin beta interacting protein 1)
